protein targeting to membrane
Macaca mulatta, Gene Ontology annotations

The process of directing proteins towards a membrane, usually using signals contained within the protein.

Identifier: GO:0006612
Synonyms: protein membrane targeting; protein-membrane targeting
Parent terms: is a protein targeting; is a establishment of protein localization to membrane
Child terms with annotated genes: cotranslational protein targeting to membrane (16); post-translational protein targeting to endoplasmic reticulum membrane (12)
Aspect: biological process
Evidence codes: IBA biological aspect of ancestor; IEA electronic annotation

Genes annotated directly: involved in, IEA (8):
MICALL1 LOC695887 RAB3IP CHML NCF1 YIF1B MYO1C AQP11

Genes annotated directly: involved in, IBA (29):
GOLGA7, GOLGA7B, NACA, NACAD, RABGGTB, RTP1, RTP2, RTP5, VPS37A, VPS37B, VPS37C, VPS37D, ZDHHC1, ZDHHC12, ZDHHC14, ZDHHC15, ZDHHC18, ZDHHC19, ZDHHC2, ZDHHC20, ZDHHC21, ZDHHC22, ZDHHC23, ZDHHC24, ZDHHC3,
ZDHHC4, ZDHHC6, ZDHHC7, ZDHHC9

Genes annotated directly: involved in, IBA; IEA (4):
ANKRD13C, CHM, RTP3, RTP4

Further genes annotated to more specific terms (24):
BAG6, CHMP4B, GET4, H9H5Q1, HSPA5, SEC61A1, SEC61B, SEC61G, SEC62, SEC63, SGTA, SGTB, SRP14, SRP19, SRP54, SRP68, SRP72, SRP9, SRPRA, SSR3, TRAM1, TRAM1L1, TRAM2, UBL4A
